mmu-miR-7118-5p
Mus musculus, DIANA-TarBase v9

Targets supported by HITS-CLIP (1):
- Afg1l (AFG1 like ATPase)
